6-phosphofructo-2-kinase activity
Schizosaccharomyces pombe, Gene Ontology annotations

Catalysis of the reaction: beta-D-fructose 6-phosphate + ATP = beta-D-fructose 2,6-bisphosphate + ADP + 2 H+.

Identifier: GO:0003873
Parent terms: is a phosphofructokinase activity
Aspect: molecular function
Evidence codes: IBA biological aspect of ancestor; IEA electronic annotation

Genes annotated directly: enables, IEA; IBA (4):
- fpb26 (fructose-2,6-bisphosphate 2-phosphatase)
- SPOM_SPAC144.17C (6-phosphofructo-2-kinase)
- SPOM_SPAC222.13C (6-phosphofructo-2-kinase)
- SPOM_SPAPB17E12.14C (6-phosphofructo-2-kinase)
